GO Molecular Function Annotations 2023
Organism: Homo sapiens
Source: Harmonizome
curated annotations of genes with molecular functions

nicotinate-nucleotide diphosphorylase (carboxylating) activity: QPRT
  Catalysis of the reaction: CO(2) + diphosphate + nicotinate D-ribonucleotide = 5-phospho-alpha-D-ribose 1-diphosphate + 2 H(+) + quinolinate. (Gene Ontology, GO_0004514)
2,3-bisphosphoglycerate-dependent phosphoglycerate mutase activity: PGAM1
  Catalysis of the reaction: 2-phospho-D-glycerate = 3-phospho-D-glycerate; this reaction requires the cofactor 2,3-bisphosphoglycerate. (Gene Ontology, GO_0046538)
phosphothreonine residue binding: FBXW7, NEDD4, PIN1
  Interacting selectively and non-covalently with a phosphorylated threonine residue within a protein. (Gene Ontology, GO_0050816)
netrin receptor binding: DSCAM, TUBB3
interleukin-2 binding: IL2RA, IL2RB, IL2RG
  Interacting selectively and non-covalently with interleukin-2. (Gene Ontology, GO_0019976)
glutamate-cysteine ligase activity: GCLC, GCLM
  Catalysis of the reaction: L-cysteine + L-glutamate + ATP = L-gamma-glutamyl-L-cysteine + ADP + 2 H(+) + phosphate. (Gene Ontology, GO_0004357)
thymidine kinase activity: TK1
  Catalysis of the reaction: ATP + thymidine = ADP + thymidine 5'-phosphate. (Gene Ontology, GO_0004797)
agmatinase activity: AGMAT
  Catalysis of the reaction: agmatine + H(2)O = putrescine + urea. (Gene Ontology, GO_0008783)
nucleobase:monoatomic cation symporter activity: SLC28A1, SLC28A2, SLC28A3, SLC29A1
alcohol sulfotransferase activity: SULT1C3, SULT2A1
  Catalysis of the reaction: 3'-phosphoadenosine 5'-phosphosulfate + an alcohol = adenosine 3',5'-bisphosphate + an alkyl sulfate. (Gene Ontology, GO_0004027)
glyoxylate reductase activity: GRHPR
lipopolysaccharide immune receptor activity: CD14, LY96, SCARB1, TLR2, TLR4
  Combining with a lipopolysaccharide and transmitting the signal across the cell membrane to initiate a change in cell activity. Lipopolysaccharides (LPS) are major components of the outer membrane of Gram-negative bacteria, making them prime targets for recognition by the immune system. (Gene Ontology, GO_0001875)
taurine binding: GLRA1
  Interacting selectively and non-covalently with taurine. (Gene Ontology, GO_0030977)
histidine decarboxylase activity: HDC
  Catalysis of the reaction: L-histidine = histamine + CO2. (Gene Ontology, GO_0004398)
alkylglycerone-phosphate synthase activity: AGPS
  Catalysis of the reaction: 1-acyl-glycerone 3-phosphate + a long-chain alcohol = 1-alkyl-glycerone 3-phosphate + a long-chain acid anion. (Gene Ontology, GO_0008609)
arachidonate 15-lipoxygenase activity: ALOX12, ALOX15, ALOX15B
  Catalysis of the reaction: arachidonate + O2 = (5Z,8Z,11Z,13E)-(15S)-15-hydroperoxyicosa-5,8,11,13-tetraenoate. (Gene Ontology, GO_0050473)
iron-responsive element binding: ACO1, IREB2
  Interacting selectively and non-covalently with the iron-responsive element, a regulatory sequence found in the 5'- and 3'-untranslated regions of mRNAs encoding many iron-binding proteins. (Gene Ontology, GO_0030350)
chylomicron binding: GPIHBP1
  Interacting selectively and non-covalently with a chylomicron, a large lipoprotein particle (diameter 75-1200 nm) composed of a central core of triglycerides and cholesterol surrounded by a protein-phospholipid coating. The proteins include one molecule of apolipoprotein B-48 and may include a variety of apolipoproteins, including APOAs, APOCs and APOE. (Gene Ontology, GO_0035478)
ceramide 1-phosphate transfer activity: CERT1, CPTP, GLTP, GLTPD2, MTTP, PLEKHA8P1
  Enables the directed movement of ceramide 1-phosphate into, out of or within a cell, or between cells. (Gene Ontology, GO_1902388)
apolipoprotein A-I binding: ABCA1, HSPD1, LCAT, SCARB1, TREM2
  Interacting selectively and non-covalently with apolipoprotein A-I. (Gene Ontology, GO_0034186)
lipoyltransferase activity: LIPT1
3-keto sterol reductase activity: DHRS11, DHRS4, HSD17B7
  Catalysis of the reaction: a 3-beta-hydroxyl sterol + NADP+ = a 3-keto sterol + NADPH + H(+). (Gene Ontology, GO_0000253)
glycerophosphocholine phosphodiesterase activity: GPCPD1
  Catalysis of the reaction: H2O + L-1-glycero-3-phosphocholine = glycerol-3-phosphate + choline. (Gene Ontology, GO_0047389)
phosphoribosylformylglycinamidine synthase activity: PFAS
  Catalysis of the reaction: N(2)-formyl-N(1)-(5-phospho-D-ribosyl)glycinamide + L-glutamine + ATP + H(2)O = 2-(formamido)-N(1)-(5-phospho-D-ribosyl)acetamidine + L-glutamate + ADP + 2 H(+) + phosphate. (Gene Ontology, GO_0004642)
deoxyguanosine kinase activity: DCK, DGUOK
  Catalysis of the reaction: 2'-deoxyguanosine + ATP = ADP + dGMP + 2 H(+). (Gene Ontology, GO_0004138)
cholate-CoA ligase activity: SLC27A5
  Catalysis of the reactions: (1) ATP + cholate + CoA = AMP + diphosphate + choloyl-CoA and (2) ATP + (25R)-3alpha,7alpha,12alpha-trihydroxy-5beta-cholestan-26-oate + CoA = AMP + diphosphate + (25R)-3alpha,7alpha,12alpha-trihydroxy-5beta-cholestanoyl-CoA. (Gene Ontology, GO_0047747)
medium-chain acyl-CoA hydrolase activity: ACOT8, BAAT
  Catalysis of the reaction: H2O + a medium-chain acyl-CoA = a medium-chain carboxylate + CoA. A medium chain is a chain of between eight and twelve carbons in length. (Gene Ontology, GO_0052815)
glyoxylate reductase (NADP+) activity: GRHPR
  Catalysis of the reaction: glycolate + NADP+ = glyoxylate + NADPH + H+. (Gene Ontology, GO_0030267)
calcitonin gene-related peptide receptor activity: CALCR, CALCRL, RAMP1
  Combining with a calcitonin gene-related polypeptide (CGRP) to initiate a change in cell activity. (Gene Ontology, GO_0001635)
sulfonylurea receptor activity: ABCC9
  Combining with sulfonylurea, and transmitting the signal from one side of the membrane to the other to initiate a change in cell activity. (Gene Ontology, GO_0008281)
